Set: ubiquitin-like protein conjugating enzyme activity (GO:0061650)
Species: Caenorhabditis elegans
Database: WormEnrichr library GO Molecular Function AutoRIF Predicted zscore
Set type: genes predicted for the term from their co-expression with genes already linked to it

Genes (200):
adbp-1, anat-1, apc-11, arl-8, arv-1, arx-7, atp-3, atp-4, B0393.8, blos-4, C02B10.4, C02F5.10, C02F5.13, C05C8.5, C14C11.7, C25A1.1, C27H6.8, C34D10.1, C53D5.5, cap-2, cdc-73, ceh-21, cfim-1, cgp-1, cks-1,
cni-1, coa-3, cox-4, cox-5A, cox-5B, cox-6B, cox-7C, cpsf-4, csc-1, cup-2, cus-2, D1007.4, D1046.18, D2089.8, dhfr-1, dib-1, dlc-1, dnc-6, dpy-30, dss-1, dylt-1, dyrb-1, elb-1, elof-1, emb-1,
emc-6, F09E5.11, F13H10.8, F22B5.10, F23A7.4, F25G6.8, F25H2.4, F29B9.11, F31E3.6, F32D1.7, F41E6.5, F45H10.2, F48C1.5, F49C12.11, F52B11.2, F53F10.8, F54D10.5, F54E7.9, fdx-2, fkb-1, fkb-2, fnta-1, frh-1, glb-26, gln-6,
gnrr-2, hsb-1, idha-1, idhg-1, isp-1, K03H1.13, K04G2.4, K05C4.7, let-607, let-70, lin-37, lmd-1, lmtr-2, lpl-1, lsm-3, lsm-4, lsy-22, ltah-1.1, M01E5.4, mag-1, mage-1, mdt-10, mdt-18, mif-1, moa-2,
mog-3, mrg-1, mrps-16, nabp-1, nap-1, natc-3, nbet-1, ndua-1, nhj-1, nyn-2, orc-2, otub-1, pas-6, phip-1, pigu-1, pmlr-1, popl-4, pph-6, praf-3, prx-14, ran-1, rbm-22, rbx-1, rib-2, rmif-2,
rnf-5, rnp-1, rpb-10, rpb-11, rpb-12, rpb-5, rpb-6, rpb-7, rpb-8, rpn-7, rsp-3, rsp-4, rsp-6, sam-4, sao-1, saps-1, sftb-6, slrp-1, smo-1, snpn-1, snr-1, snr-3, snr-5, snr-6, snrp-3,
snu-13, spcs-2, ssna-1, T01C3.2, T13F2.2, T23F2.5, T27A8.2, T28D9.1, taf-10, tag-120, tag-321, tbb-2, tmem-258, tost-1, tram-1, ubc-13, ubc-16, ubc-18, ubc-9, ufm-1, VB0393L.2, vps-28, W01G7.4, W03C9.5, W03F8.4,
W04C9.2, W09G3.8, wac-1.2, Y105E8A.11, Y106G6H.8, Y111B2A.2, Y37E11AM.2, Y39A3CL.3, Y39B6A.37, Y48A6B.3, Y54G11A.9, Y57A10A.29, Y57E12AL.6, Y57G11C.33, Y65B4BL.7, Y66D12A.21, Y66D12A.8, Y69A2AR.28, Y73E7A.6, Y87G2A.18, zipt-9, ZK632.10, ZK632.14, ZK632.9, ZK856.11
